GO term: glial cell growth
Species: Drosophila melanogaster
Database: Gene Ontology annotations
Description: Growth of glial cells, non-neuronal cells that provide support and nutrition, maintain homeostasis, form myelin, and participate in signal transmission in the nervous system.
Identifier: GO:0042065
Parent terms: is a developmental cell growth; part of gliogenesis
Child terms with annotated genes: perineurial glial growth (5)
Aspect: biological process
Evidence codes: IEA electronic annotation; IMP mutant phenotype

Genes annotated directly (6):
- bdl (borderless): involved in, IMP PMID:27131624
- dup (double parked): involved in, IMP PMID:24139822
- htl (heartless): involved in, IMP PMID:27131624
- ine (inebriated): involved in, IMP PMID:11517334; IEA
- mir-8 (mir-8 stem loop): involved in, IMP PMID:24139822
- poe (purity of essence): involved in, IMP PMID:11517334

Further genes annotated to more specific terms (3):
Nf1 amn eag
